Organism: Mus musculus
Source: CellMarker 2.0
Tissue: Undefined
Condition: Osteosarcoma

Marker genes (2):
- Cxcr4 (C-X-C motif chemokine receptor 4): review (PMID 23540661)
- Prom1 (prominin 1): reported as CD133; review (PMID 23540661)

Cell type: Cancer stem cell, Undefined, Osteosarcoma
Papers: Strategies for isolating and enriching cancer stem cells: well begun is half done. Stem cells and development 2013 (PMID 23540661)
